# Negative Regulation of Peptide Hormone Secretion (GO:0090278)

Organism: Homo sapiens
Source: Enrichr library GO Biological Process 2026
Set type: genes annotated to a Gene Ontology biological process
Resource: http://www.geneontology.org/

Genes (19):
CHGA, KCNB1, SRRM3, INHBB, PSMD9, BMP8A, FOXO1, ADRA2A, KCNJ11, CRHBP, PRKN, FFAR4, ADRA2C, REST, SIRT4, MIDN, CCN3, IRS1, FAM3D
